Organism: Canis lupus familiaris
Source: Gene Ontology annotations
Aspect: cellular component
Evidence codes: IEA electronic annotation

Genes annotated directly (1):
- SSBP1 (single stranded DNA binding protein 1): located in, IEA

Further genes annotated to more specific terms (34):
- A0A8I3PW20
- ATAD3A (ATPase family AAA domain containing 3A)
- CLPX (caseinolytic mitochondrial matrix peptidase chaperone subunit X)
- DBT (dihydrolipoamide branched chain transacylase E2)
- DDX28 (DEAD-box helicase 28)
- DHX30 (DExH-box helicase 30)
- DNA2 (DNA replication helicase/nuclease 2)
- ELAC2 (elaC ribonuclease Z 2)
- FASTKD2 (FAST kinase domains 2)
- GRSF1 (G-rich RNA sequence binding factor 1)
- HADHA (hydroxyacyl-CoA dehydrogenase trifunctional multienzyme complex subunit alpha)
- HSD17B10 (hydroxysteroid 17-beta dehydrogenase 10)
- HSPA9 (heat shock protein family A (Hsp70) member 9)
- LONP1 (lon peptidase 1, mitochondrial)
- LRPPRC (leucine rich pentatricopeptide repeat containing)
- LRRC59 (leucine rich repeat containing 59)
- MTERF1 (mitochondrial transcription termination factor 1)
- MTERF2 (mitochondrial transcription termination factor 2)
- MTNAP1
- POLDIP2 (DNA polymerase delta interacting protein 2)
- POLG (DNA polymerase gamma, catalytic subunit)
- POLG2 (DNA polymerase gamma 2, accessory subunit)
- POLQ (DNA polymerase theta)
- POLRMT (RNA polymerase mitochondrial)
- PRORP (protein only RNase P catalytic subunit)
- SHMT2 (serine hydroxymethyltransferase 2)
- SUPV3L1 (Suv3 like RNA helicase)
- TEFM (transcription elongation factor, mitochondrial)
- TERT (telomerase reverse transcriptase)
- TFAM (transcription factor A, mitochondrial)
- TFB1M (transcription factor B1, mitochondrial)
- TRMT10C (tRNA methyltransferase 10C, mitochondrial RNase P subunit)
- TWNK (twinkle mtDNA helicase)
- UQCC2 (ubiquinol-cytochrome c reductase complex assembly factor 2)

GO term: nucleoid
The region of a virus, bacterial cell, mitochondrion or chloroplast to which the nucleic acid is confined.
Identifier: GO:0009295
Parent terms: is a cellular anatomical structure
Child terms with annotated genes: mitochondrial nucleoid (35)
